synovial sarcoma
Homo sapiens, Alliance of Genome Resources disease annotations

A synovium cancer which develops in the synovial membrane of the joints.

Identifier: DOID:5485
Synonyms: synovial sarcomas; Synovioma; synoviomas
Parent terms: is a sarcoma; is a synovium cancer; is a Connective Tissue Neoplasms
Evidence codes: IAGP association of genotype and phenotype; IEP expression pattern

Associated genes (3):
- SMARCB1 (SWI/SNF related BAF chromatin remodeling complex subunit B1): marker, IEP PMID:26520417
- SS18 (SS18 subunit of BAF chromatin remodeling complex): implicated, IAGP PMID:7951320
- SSX1 (SSX family member 1): implicated, IAGP
